Organism: Caenorhabditis elegans
Source: WormBase phenotype annotations

Genes whose perturbation gives this phenotype (3):
- daf-16 (Forkhead box protein O): (RNAi) WBPaper00032950
- glod-4 (Glyoxalase 1): (RNAi) WBPaper00031464
- gspd-1 (Glucose-6-phosphate 1-dehydrogenase): (RNAi) WBPaper00042351

Further genes annotated to more specific terms (29):
- phb-2 (Mitochondrial prohibitin complex protein 2)
- pxmp-4 (Peroxisomal membrane protein 4)
- ctl-1 (Catalase-2)
- Y54G11A.22
- prx-11 (Peroxisomal biogenesis factor 11)
- rict-1 (RICTOR_N domain-containing protein;Rapamycin-insensitive companion of mTOR domain-containing protein)
- linc-161 (ncRNA)
- ctl-3 (Catalase)
- Y54G11A.24
- mdh-1 (Malate dehydrogenase, cytoplasmic)
- mev-1 (Succinate dehydrogenase cytochrome b560 subunit, mitochondrial)
- prx-13 (Peroxisomal membrane protein PEX13)
- phb-1 (Mitochondrial prohibitin complex protein 1)
- clk-1 (NADPH-dependent 3-demethoxyubiquinone 3-hydroxylase, mitochondrial)
- hif-1 (Hypoxia-inducible factor 1;PAS domain-containing protein)
- C29E6.8 (ncRNA)
- sgk-1 (Serine/threonine-protein kinase sgk-1)
- ctl-2 (Peroxisomal catalase 1)
- prx-5 (TPR_REGION domain-containing protein)
- pmk-1 (Mitogen-activated protein kinase pmk-1)
- daf-22 (Non-specific lipid-transfer protein-like 2)
- mir-124 (ncRNA)
- memo-1 (Protein MEMO1;Protein memo-1 homolog)
- frh-1 (Frataxin, mitochondrial)
- daf-2 (Insulin-like receptor subunit beta;Protein kinase domain-containing protein;receptor protein-tyrosine kinase)
- atp-3 (Oligomycin sensitivity conferral protein)
- skpo-3 (peroxidase)
- trpa-1 (Ion transport domain-containing protein;Transient receptor potential cation channel subfamily A member 1 homolog)
- mpst-1 (Putative thiosulfate sulfurtransferase mpst-1)

Phenotype: reactive oxygen species homeostasis variant
Animals exhibit variations in endogenous levels of reactive oxygen species (chemically reactive molecules containing oxygen) compared to that observed in control animals.
Identifier: WBPhenotype:0002182
Parent terms: is a organism homeostasis metabolism variant
Child terms with annotated genes: increased levels of reactive oxygen species (19); reduced levels of reactive oxygen species (12)
